Organism: Homo sapiens
Source: MSigDB 2026.2.Hs, GO biological process

Members (28):
ATG2A, ATG2B, ATG9A, ATG9B, BNIP3, CCPG1, CDK5RAP3, DDRGK1, GABARAP, NAT8B, RB1CC1, RETREG1, RETREG2, RETREG3, RTN3, SEC62, SNX30, SNX7, STING1, TEX264, UBA5, UBAC2, UFC1, UFL1, UFM1,
ULK1, ULK2, ULK3

Set: GOBP_RETICULOPHAGY
reticulophagy
Exact source: GO:0061709
